# cytoplasmic pattern recognition receptor signaling pathway

Organism: Macaca mulatta
Source: Gene Ontology annotations
Aspect: biological process
Evidence codes: IBA biological aspect of ancestor; IEA electronic annotation

The series of molecular signals initiated by the binding of a ligand from another organism to a cytoplasmic pattern recognition receptor (PRR). PRRs bind pathogen-associated molecular pattern (PAMPs), structures conserved among microbial species.

Genes annotated directly (1):
- TRAF3IP3 (TRAF3 interacting protein 3): involved in, IEA; IBA

Genes annotated directly: involved in, IEA (11):
- IPO5 (importin 5)
- TBK1 (TANK binding kinase 1)
- CGAS (cyclic GMP-AMP synthase)
- IRF3 (interferon regulatory factor 3)
- MAVS (mitochondrial antiviral signaling protein)
- BECN1 (beclin 1)
- DDX3X (DEAD-box helicase 3 X-linked)
- YWHAE (tyrosine 3-monooxygenase/tryptophan 5-monooxygenase activation protein epsilon)
- STING1 (stimulator of interferon response cGAMP interactor 1)
- IRF7 (interferon regulatory factor 7)
- TRAF6 (TNF receptor associated factor 6)

Genes annotated directly: involved in, IBA; IEA (4):
RIGI ALPK1 DHX58 TIFA

Further genes annotated to more specific terms (36):
CCDC92, CLPB, DDX41, HAVCR2, INAVA, IRAK1, IRAK4, IRF1, IRF2, IRF5, LACC1, MYD88, NLRP1, NLRP3, NLRP6, NOD1, NR1H4, OAS1, OAS3, OTULIN, PHB1, PHB2, PIK3AP1, PYCARD, RIPK2,
RNF135, RNF34, SCIMP, TICAM1, TLR3, TLR7, TLR8, TLR9, TNIP2, UNC93B1, XIAP

Identifier: GO:0002753
Synonyms: cytoplasmic pathogen receptor signaling pathway; cytoplasmic pattern recognition receptor signalling pathway; cytoplasmic PRR signaling pathway; cytosolic PAMP receptor signaling pathway; cytosolic pattern recognition receptor signaling pathway
Parent terms: is a pattern recognition receptor signaling pathway; is a intracellular receptor signaling pathway
Child terms with annotated genes: nucleotide-binding domain, leucine rich repeat containing receptor signaling pathway (8); RIG-I signaling pathway (6); MDA-5 signaling pathway (1); endolysosomal toll-like receptor signaling pathway (19); cGAS/STING signaling pathway (3); inflammasome-mediated signaling pathway (5)
